GO term: fatty acid elongation
Species: Macaca mulatta
Database: Gene Ontology annotations
Description: The elongation of a fatty acid chain by the sequential addition of two-carbon units.
Identifier: GO:0030497
Parent terms: is a fatty acid biosynthetic process
Child terms with annotated genes: fatty acid elongation, saturated fatty acid (9); fatty acid elongation, unsaturated fatty acid (8)
Aspect: biological process
Evidence codes: IBA biological aspect of ancestor; IEA electronic annotation

Genes annotated directly (4):
- HACD1 (3-hydroxyacyl-CoA dehydratase 1): involved in, IBA
- HACD4 (3-hydroxyacyl-CoA dehydratase 4): involved in, IBA; IEA
- HACD2 (3-hydroxyacyl-CoA dehydratase 2): involved in, IBA; IEA
- HACD3 (3-hydroxyacyl-CoA dehydratase 3): involved in, IBA; IEA

Genes annotated directly: involved in, IEA (10):
MED8, ELOVL3, ELOVL6, ELOVL1, ELOVL4, ELOVL2, ABCD1, ELOVL5, ELOVL7, TECR

Further genes annotated to more specific terms (1):
- HSD17B12 (hydroxysteroid 17-beta dehydrogenase 12)
